CDP-diacylglycerol-inositol 3-phosphatidyltransferase activity
Dictyostelium discoideum, Gene Ontology annotations

Catalysis of the reaction: myo-inositol + CDP-diacylglycerol = 1-phosphatidyl-1D-myo-inositol + CMP + H+.

Identifier: GO:0003881
Synonyms: phosphatidylinositol synthase activity
Parent terms: is a CDP-alcohol phosphatidyltransferase activity
Aspect: molecular function
Evidence codes: IBA biological aspect of ancestor; IEA electronic annotation

Genes annotated directly (1):
- DDB_G0284857 (hypothetical protein): enables, IEA; IBA
